Organism: Homo sapiens
Source: miEAA, NPInter mature

microRNAs (60):
- hsa-miR-1252-5p
- hsa-miR-3163
- hsa-miR-19b-2-5p
- hsa-miR-466
- hsa-miR-411-3p
- hsa-miR-556-3p
- hsa-miR-513a-3p
- hsa-miR-148b-3p
- hsa-miR-3121-3p
- hsa-miR-340-3p
- hsa-miR-31-3p
- hsa-miR-300
- hsa-miR-1244
- hsa-miR-524-3p
- hsa-miR-369-3p
- hsa-miR-302a-3p
- hsa-miR-374b-3p
- hsa-miR-126-3p
- hsa-miR-548x-3p
- hsa-miR-590-3p
- hsa-miR-1207-3p
- hsa-miR-587
- hsa-miR-374a-3p
- hsa-miR-579-3p
- hsa-miR-544a
- hsa-miR-448
- hsa-miR-1284
- hsa-miR-299-3p
- hsa-miR-375-3p
- hsa-miR-1282
- hsa-miR-506-3p
- hsa-miR-26b-3p
- hsa-miR-20b-3p
- hsa-miR-30b-3p
- hsa-miR-124-3p
- hsa-miR-655-3p
- hsa-miR-570-3p
- hsa-miR-4273
- hsa-miR-2909
- hsa-miR-130a-3p
- hsa-miR-656-3p
- hsa-miR-32-3p
- hsa-miR-873-5p
- hsa-miR-3148
- hsa-miR-381-3p
- hsa-miR-19a-3p
- hsa-miR-19b-1-5p
- hsa-miR-7-1-3p
- hsa-miR-23a-3p
- hsa-miR-664a-3p
- hsa-miR-1283
- hsa-miR-2053
- hsa-miR-4282
- hsa-miR-940
- hsa-miR-23b-3p
- hsa-miR-520d-3p
- hsa-miR-450b-3p
- hsa-miR-3145-3p
- hsa-miR-7-2-3p
- hsa-miR-548d-3p

microRNA set: KLF4
